GO term: glutathione binding
Species: Saccharomyces cerevisiae S288C
Database: Gene Ontology annotations
Description: Binding to glutathione; a tripeptide composed of the three amino acids cysteine, glutamic acid and glycine.
Identifier: GO:0043295
Parent terms: is a anion binding; is a modified amino acid binding; is a oligopeptide binding; is a sulfur compound binding
Aspect: molecular function
Evidence codes: IBA biological aspect of ancestor; IDA direct assay

Genes annotated directly (2):
- GSH2 (glutathione synthase): enables, IDA PMID:12467574
- GTT2 (glutathione transferase GTT2): enables, IBA
